acid-amino acid ligase activity
Candidozyma auris, Gene Ontology annotations

Catalysis of the ligation of an acid to an amino acid via a carbon-nitrogen bond, with the concomitant hydrolysis of the diphosphate bond in ATP or a similar triphosphate.

Identifier: GO:0016881
Synonyms: peptide synthase activity
Parent terms: is a ligase activity, forming carbon-nitrogen bonds
Child terms with annotated genes: tetrahydrofolylpolyglutamate synthase activity (3); glutamate-cysteine ligase activity (1); glutathione synthase activity (1); pantoate-beta-alanine ligase activity (1); phosphoribosylaminoimidazolesuccinocarboxamide synthase activity (1); tubulin-tyrosine ligase activity (1)
Aspect: molecular function
Evidence codes: IEA electronic annotation

Genes annotated directly: enables, IEA (15):
B9J08_003724 B9J08_005460 CJI97_000118 CJI97_000437 CJI97_000517 CJI97_001746 CJI97_002047 CJI97_002803 CJI97_003080 CJI97_003461 CJI97_003883 CJI97_004794 CJI97_004805 CJI97_004944 CJI97_005056

Further genes annotated to more specific terms (7):
- CJI97_001705
- CJI97_005543
- CJI97_005320
- CJI97_003798
- CJI97_003065
- CJI97_005081
- CJI97_004163
